# cervix carcinoma

Organism: Drosophila melanogaster
Source: Alliance of Genome Resources disease annotations
Evidence codes: IEA electronic annotation

A cervical cancer that is located in the cervix uteri or located in the cervical area and that has material basis in abnormally proliferating cells derives from epithelial cells.

Associated genes (16):
- Fak (Focal adhesion kinase): marker via orthology, IEA based on PTK2 (Hsa)
- TSG101 (Tumor susceptibility gene 101): implicated via orthology, IEA based on TSG101 (Hsa)
- GstT2 (Glutathione S transferase T2): implicated via orthology, IEA based on GSTT1 (Hsa)
- CycD (Cyclin D): marker via orthology, IEA based on CCND3 (Hsa)
- htl (heartless): implicated via orthology, IEA based on FGFR3 (Hsa)
- Rrp1 (Recombination repair protein 1): implicated via orthology, IEA based on APEX1 (Hsa)
- agt (O-6-alkylguanine-DNA alkyltransferase): implicated via orthology, IEA based on MGMT (Hsa)
- GstT4 (Glutathione S transferase T4): implicated via orthology, IEA based on GSTT1 (Hsa)
- btl (breathless): implicated via orthology, IEA based on FGFR3 (Hsa)
- Tsp96F (Tetraspanin 96F): marker via orthology, IEA based on CD9 (Hsa)
- SPARC (Secreted protein, acidic, cysteine-rich): implicated via orthology, IEA based on SPARC (Hsa)
- GstT1 (Glutathione S transferase T1): implicated via orthology, IEA based on GSTT1 (Hsa)
- CG5849 (uncharacterized protein): implicated via orthology, IEA based on ERAP1 (Hsa)
- GstT3 (Glutathione S transferase T3): implicated via orthology, IEA based on GSTT1 (Hsa)
- CG31343 (uncharacterized protein): implicated via orthology, IEA based on ERAP1 (Hsa)
- CG4467 (uncharacterized protein): implicated via orthology, IEA based on ERAP1 (Hsa)

Further genes annotated to more specific terms (13):
- Smox (Smad on X)
- Lkb1 (Lkb1 kinase)
- FoxP (Forkhead box P)
- Pvr (PDGF- and VEGF-receptor related)
- CG31704 (uncharacterized protein)
- Diap2 (Death-associated inhibitor of apoptosis 2)
- Tsp66E (Tetraspanin 66E)
- bnl (branchless)
- Diap1 (Death-associated inhibitor of apoptosis 1)
- p53 (p53)
- kay (kayak)
- Timp (Tissue inhibitor of metalloproteases)
- BI-1 (Bax Inhibitor-1)

Identifier: DOID:2893
Synonyms: carcinoma cervix uteri; carcinoma of cervix; carcinoma of the cervix uteri; cervical carcinoma
Parent terms: is a carcinoma; is a cervical cancer
Child terms with annotated genes: cervical adenocarcinoma (3); cervical squamous cell carcinoma (13)
